Disease: Duane retraction syndrome
Species: Mus musculus
Database: Alliance of Genome Resources disease annotations
Description: A strabismus characterized by a failure of cranial nerve VI (the abducens nerve) to develop normally, resulting in restriction or absence of abduction, adduction, or both, and narrowing of the palpebral fissure and retraction of the globe on attempted adduction.
Identifier: DOID:12557
Synonyms: acrorenoocular syndrome; acrorenoocular syndromes; co-contractive retraction syndrome; co-contractive retraction syndromes; DRS; Duane's syndrome
Parent terms: is a syndrome; is a strabismus; is a Hereditary Eye Diseases
Child terms with annotated genes: Duane retraction syndrome 2 (1); Duane retraction syndrome 3 (1); blepharophimosis, ptosis, and epicanthus inversus syndrome (2)
Evidence codes: IEA electronic annotation; TAS traceable author statement

Associated genes (3):
- Chn1 (chimerin 1): implicated, TAS (Chn1<tm1.1Ece>) PMID:28346224 | implicated via orthology, IEA based on chn1 (Dre)
- Mafb (MAF bZIP transcription factor B): implicated, TAS (Mafb<tm1.2Good>) PMID:27181683
- Sall4 (spalt like transcription factor 4): implicated via orthology, IEA based on SALL4 (Hsa)

Further genes annotated to more specific terms (2):
E330023G01Rik Foxl2
